Organism: Xenopus tropicalis
Source: Alliance of Genome Resources disease annotations
Evidence codes: IEA electronic annotation

Associated genes (1):
- ccng1 (cyclin G1): implicated via orthology, IEA based on CCNG1 (Hsa)

Disease: localized osteosarcoma
An osteosarcoma that is confined to a specific site without evidence of spread to other anatomic sites.
Identifier: DOID:3356
Synonyms: localised osteogenic sarcoma; localised osteosarcoma; localized osteogenic sarcoma
Parent terms: is a osteosarcoma
